# phosphatidylinositol binding

Organism: Danio rerio
Source: Gene Ontology annotations
Aspect: molecular function
Evidence codes: IBA biological aspect of ancestor; IDA direct assay; IEA electronic annotation; ISS sequence or structural similarity

Binding to an inositol-containing glycerophospholipid, i.e. phosphatidylinositol (PtdIns) and its phosphorylated derivatives.

Genes annotated directly (6):
- aida (axin interactor, dorsalization associated): enables, IDA PMID:25117763
- farp1 (FERM, ARH/RhoGEF and pleckstrin domain protein 1): enables, ISS PMID:29992992
- fcho2 (FCH and mu domain containing endocytic adaptor 2): enables, ISS
- rag2 (recombination activating gene 2): enables, ISS
- snx17 (sorting nexin 17): enables, IEA; ISS
- zgc:91968 (zgc:91968): enables, ISS

Genes annotated directly: enables, IEA (51):
arhgap32a, arhgap32b, arhgap33, gga1, gga3a, gga3b, hgs, hs1bp3, kif16ba, ncf4, nisch, noxo1a, noxo1b, pik3c2a, pik3c2b, pik3c2g, pitpnc1a, pld1a, pld1b, pld2, pxdc1a, pxdc1b, pxk, rps6kc1, sh3pxd2aa,
sh3pxd2b, si:ch211-168k14.2, si:ch211-195b13.1, si:dkey-28n18.9, snx10a, snx10b, snx11, snx12, snx13, snx16, snx19b, snx20, snx22, snx27a, snx29, snx30, snx4, snx6, snx7, snx8a, snx8b, stam2, tom1, tom1l2a, tom1l2b,
zcchc14

Genes annotated directly: enables, IEA; IBA (6):
snx18a, snx1a, snx14, si:rp71-46j2.7, snx9b, snx9a

Genes annotated directly: enables, IBA (13):
- pitpnc1b (phosphatidylinositol transfer protein cytoplasmic 1b)
- esyt2a (extended synaptotagmin 2a)
- sh3yl1 (SH3 and SYLF domain containing 1)
- pitpnab (phosphatidylinositol transfer protein, alpha b)
- esyt1b (extended synaptotagmin 1b)
- itpr2 (inositol 1,4,5-trisphosphate receptor, type 2)
- esyt2b (extended synaptotagmin 2b)
- pard3ba (par-3 family cell polarity regulator beta a)
- esyt1a (extended synaptotagmin 1a)
- pard3bb (par-3 family cell polarity regulator beta b)
- pitpnb (phosphatidylinositol transfer protein, beta)
- esyt3 (extended synaptotagmin 3)
- plekhf2 (pleckstrin homology and FYVE domain containing 2)

Identifier: GO:0035091
Synonyms: phosphoinositide binding
Parent terms: is a anion binding
